GO term: oligodendrocyte development
Species: Xenopus laevis
Database: Gene Ontology annotations
Description: The process aimed at the progression of an oligodendrocyte over time, from initial commitment of the cell to a specific fate, to the fully functional differentiated cell. An oligodendrocyte is a type of glial cell involved in myelinating the axons in the central nervous system.
Identifier: GO:0014003
Synonyms: oligodendrocyte cell development
Parent terms: is a glial cell development; part of oligodendrocyte differentiation
Child terms with annotated genes: central nervous system myelination (1)
Aspect: biological process
Evidence codes: ISS sequence or structural similarity

Genes annotated directly (1):
- sox10.L (SRY-box 10 L homeolog): acts upstream of or within, ISS
